Organism: Mus musculus
Source: Enrichr library MGI Mammalian Phenotype Level 4 2024
Set type: genes associated with a phenotype
Resource: http://www.informatics.jax.org/

Genes (18):
Card14, Cd79b, Col3a1, Ctsl, Dock2, Duoxa2, Ebf1, Gk5, Klhl6, Nckap1l, Pi4ka, Prkdc, Ptprc, Rac2, Rag1, Tg, Tmem127, Zdhhc2

Gene set: Increased Alpha-Beta T Cell Number MP:0012764
